GO term: GID complex
Organism: Schizosaccharomyces pombe
Source: Gene Ontology annotations
Aspect: cellular component
Evidence codes: IBA biological aspect of ancestor; ISO sequence orthology
A protein complex with ubiquitin ligase activity that, in Saccharomyces cerevisiae, is involved in proteasomal degradation of fructose-1,6-bisphosphatase (FBPase) and phosphoenolpyruvate carboxykinase during the transition from gluconeogenic to glycolytic growth conditions. It appears to play a broader role in cellular homeostasis and development in other species.
Identifier: GO:0034657
Synonyms: C-terminal to LisH complex; CTLH complex
Parent terms: is a ubiquitin ligase complex

Genes annotated directly (1):
- gid8 (ubiquitin ligase complex subunit protein): part of, ISO

Genes annotated directly: part of, IBA (7):
- gid1 (GID complex subunit, Ran GTPase binding protein Gid1)
- gid10 (Vid24 family protein)
- gid2 (ubiquitin-protein ligase E3)
- gid4 (Vid24 family vesicle protein)
- gid5 (protein Gid5)
- gid7 (WD repeat-containing protein)
- gid9 (ubiquitin ligase complex subunit)
